protein binding (part 8 of 61)
Homo sapiens, Gene Ontology annotations

Binding to a protein.

Identifier: GO:0005515
Synonyms: protein amino acid binding
Parent terms: is a binding
Child terms with annotated genes: SNARE binding (98); opsonin binding (21); complement binding (25); farnesylated protein binding (1); G-protein alpha-subunit binding (31); fibronectin binding (29); p53 binding (71); opsin binding (5); dystroglycan binding (12); signaling receptor binding (1356); calmodulin binding (123); lamin binding (17); profilin binding (12); beta-catenin binding (105); cytoskeletal protein binding (962); transcription factor binding (592); Wnt-protein binding (31); growth factor binding (128); enzyme binding (2112); protein domain specific binding (603); cytokine binding (142); clathrin binding (47); cyclin binding (32); hemoglobin binding (9); GTP-dependent protein binding (24); beta-2-microglobulin binding (11); kininogen binding (2); heat shock protein binding (133); translation initiation factor binding (33); G-protein beta-subunit binding (24); G-protein gamma-subunit binding (2); haptoglobin binding (2); ubiquitin-like protein binding (112); copper-dependent protein binding (2); GTPase activating protein binding (12); apolipoprotein binding (18); very-low-density lipoprotein particle binding (5); inhibin binding (4); nodal binding (6); co-receptor binding (13); histone binding (172); identical protein binding (2226); X11-like protein binding (1); ATP-dependent protein binding (7); SMC family protein binding (1); laminin binding (25); proteoglycan binding (40); angiostatin binding (4); phosphatidylinositol 3-kinase binding (27); insulin binding (5); insulin receptor substrate binding (13); transmembrane transporter binding (148); S100 protein binding (14); alpha-catenin binding (11); gamma-catenin binding (12); dynein light chain binding (9); dynein heavy chain binding (14); dynein intermediate chain binding (37); TRAIL binding (5); SMAD binding (79)
Aspect: molecular function
Further genes annotated only to more specific terms: 1014
Evidence codes: IDA direct assay; IMP mutant phenotype; IPI physical interaction; ISS sequence or structural similarity; TAS traceable author statement

Genes annotated directly, continued:
- NR5A2: enables, IPI with EDF1 PMID:12040021; IPI with PROX1 PMID:15143342; IPI with PROX1 PMID:15205472; IPI with PROX1 (occurs in nucleus) PMID:15205472; 6 more
- MTARC1: enables, IPI with EPHB6 PMID:32296183; IPI with NAA11 PMID:32296183
- BBS4: enables, IPI with DCTN1 PMID:15107855; IPI with PCM1 PMID:15107855; IPI with PCM1 (occurs in pericentriolar material) PMID:15107855; IPI with CCDC28B PMID:16327777; 42 more
- MINAR2: enables, IPI with NOTCH2 PMID:32954300
- SPHK2: enables, IPI with TRAF2 PMID:11777919; IPI with EEF1A1 PMID:18263879; IPI with HDAC1, HDAC2, SIN3A, MBD2 PMID:19729656; IPI with OPTN PMID:32814053
- PPIE: enables, IPI with KMT2A PMID:11313484; IPI with XAB2 PMID:16189514; IPI with KMT2A PMID:20541251; IPI with XAB2 PMID:22365833; 11 more
- KLF10: enables, IPI with SP1 PMID:10976766
- ZMIZ2: enables, IPI with AR PMID:16051670; IPI with SMARCA4 PMID:16051670; IPI with SMARCE1 PMID:16051670; IPI with PIN1 PMID:16189514; 21 more
- ECH1: enables, IPI with HTT PMID:15383276; IPI with STAT3 PMID:21988832; IPI with TRAF1 PMID:25416956; IPI with FAM9B PMID:25416956; 3 more
- SNX4: enables, IPI with TGFBR1 PMID:11278302; IPI with TGFBR2 PMID:11279102; IPI with SNX6 PMID:11279102; IPI with BIN1 PMID:12668730; 20 more
- SS18L2 (SS18 like 2): enables, IPI with YY1AP1 PMID:28514442; IPI with GNG3 PMID:32296183; IPI with EMC2 PMID:32296183; IPI with TMEM17 PMID:32296183; 3 more
- PRMT2: enables, IPI with HNRNPUL1 PMID:11513728; IPI with ESR1 PMID:12039952; IPI with NCOA6 PMID:12039952; IPI with NCOA1 PMID:12039952; 14 more
- SPATA12 (spermatogenesis associated 12): enables, IPI with HGS PMID:32296183; IPI with FRS3 PMID:32296183; IPI with HOXA1 PMID:32296183; IPI with CREB5 PMID:32296183; 29 more
- SFT2D1: enables, IPI with SDCBP PMID:32296183; IPI with MST1 PMID:32296183; IPI with STOM PMID:32296183; IPI with ARFIP1 PMID:32296183; 26 more
- CASP14: enables, IPI with PSAP PMID:24872419; IPI with MEOX2 PMID:25416956
- PTGIR: enables, IPI with DLG4 PMID:36115835; IPI with APBA1 PMID:36115835; IPI with TJP1 PMID:36115835; IPI with DLG1 PMID:36115835; 14 more
- GOPC: enables, IPI with STX6 PMID:11384996; IPI with STX6 PMID:11707463; IPI with CFTR (occurs in perinuclear region of cytoplasm; occurs in plasma membrane) PMID:12471024; IPI with CLCN3 PMID:12471024; 87 more
- PHLDA2 (pleckstrin homology like domain family A member 2): enables, IPI with FCHO1 PMID:32296183; IPI with UniProtKB:Q16385-2 PMID:32296183; IPI with OTUB2 PMID:32296183
- RSPH6A: enables, IPI with LMO4 PMID:32296183; IPI with SMYD1 PMID:32296183
- BCAP31 (B cell receptor associated protein 31): enables, IPI with HACD2 (occurs in endoplasmic reticulum) PMID:15024066; IPI with HTT PMID:17500595; IPI with CFTR (occurs in endoplasmic reticulum) PMID:18555783; IPI with SEC61B PMID:18555783; 20 more
- SRSF11: enables, IPI with ETS1 PMID:20195357; IPI with ETS1 PMID:21988832; IPI with UniProtKB:G4XUV3 PMID:25416956; IPI with SDCBP PMID:25416956; 22 more
- ABCB7: enables, IPI with C10orf88 PMID:25063848; IPI with FECH (occurs in mitochondrion) PMID:30765471; IPI with FECH, UniProtKB:Q9JI39 PMID:30765471
- CSNK1D: enables, IPI with DVL3 PMID:16189514; IPI with DBNDD2 PMID:16618118; IPI with MDM2 (occurs in nucleus) PMID:20708156; IPI with PER2 PMID:21179498; 63 more
- GAST: enables, IPI with TF PMID:19664057; IPI with AQP9 PMID:32296183; IPI with KRT34 PMID:32296183; IPI with CYB5R3 PMID:32296183; 18 more
- MRPS18B (mitochondrial ribosomal protein S18B): enables, IPI with UniProtKB:P03204 PMID:18391203; IPI with RB1 PMID:18391203; IPI with MRPS27 PMID:22003127; IPI with MRPS27 PMID:28514442; 20 more
- MED26: enables, IPI with MED7 (occurs in nucleus; occurs in mediator complex) PMID:15175163; IPI with MED4 (occurs in nucleus; occurs in mediator complex) PMID:15175163; IPI with UniProtKB:P28033 PMID:20111005; IPI with MED7 (occurs in nucleus; occurs in mediator complex) PMID:21729782; 12 more
- SPINK13: enables, IPI with HTT PMID:32814053
- IFT25: enables, IPI with IFT27 PMID:16189514; IPI with IFT27 PMID:25416956; IPI with SEC23IP PMID:25416956; IPI with IFT27 PMID:26980730; 7 more
- TMEM266: enables, IPI with KDM1A PMID:32296183; IPI with UniProtKB:Q6FHY5 PMID:32296183; IPI with KDM1A PMID:33961781
- DNM2: enables, IPI with SHANK2 PMID:11583995; IPI with SHANK1 PMID:11583995; IPI with SNX9 PMID:15703209; IPI with SH3BP4 PMID:16325581; 168 more
- ST6GAL2: enables, IPI with PGRMC2 PMID:32296183; IPI with CD53 PMID:32296183; IPI with SLC7A1 PMID:32296183; IPI with AQP6 PMID:32296183; 10 more
- ASAP2: enables, IPI with NUDT21 PMID:11716503; IPI with UBC PMID:17255943; IPI with SH3KBP1 PMID:17255943; IPI with NCK1 PMID:17474147; 10 more
- RPGRIP1L: enables, IPI with NPHP4 (occurs in centrosome) PMID:17558407; IPI with RPGR PMID:19430481; IPI with UniProtKB:Q9R0X5 PMID:19430481; IPI with NPHP4 PMID:21565611; 5 more
- TTC33: enables, IPI with TCL1A PMID:25416956; IPI with TCL1A PMID:31515488; IPI with PSMB1 PMID:32296183; IPI with TXLNA PMID:32296183; 10 more
- ZNF821: enables, IPI with CDCA7L PMID:25416956; IPI with PIM2 PMID:25416956; IPI with RUNDC3A PMID:32296183; IPI with DVL3 PMID:32296183
- LARGE2: enables, IPI with B4GAT1 PMID:19587235; IPI with B4GAT1 PMID:28514442
- AFG2B: enables, IPI with AFG2A PMID:33961781; IPI with AIRIM PMID:35354024; IPI with AFG2A PMID:38554706; IPI with AFG2A PMID:40205054
- CWC22: enables, IPI with EIF4A3 PMID:22365833; IPI with FRG1 PMID:22365833; IPI with FAM32A PMID:22365833; IPI with EIF4A3 PMID:22961380; 7 more
- DDX6: enables, IPI with EDC3 PMID:16364915; IPI with DCP1A PMID:16364915; IPI with APOBEC3G PMID:16699599; IPI with AGO2 (occurs in P-body) PMID:16756390; 146 more
- SLC3A2: enables, IPI with UniProtKB:Q9N1R6 PMID:10506149; IPI with UniProtKB:Q9N1Q4 PMID:10631289; IPI with TLCD3A PMID:12270127; IPI with UniProtKB:O52302 PMID:20374249; 24 more
- PSMA6: enables, IPI with PSMA2 (occurs in cytosolic proteasome complex) PMID:12376572; IPI with PSMA7 PMID:14733938; IPI with PSMA2 (occurs in cytosolic proteasome complex) PMID:14733938; IPI with PSMA7 PMID:15225636; 39 more
- ERO1A: enables, IPI with PDIA3 PMID:17170699; IPI with P4HB PMID:20802462; IPI with PDIA3 PMID:20802462; IPI with APPBP2 PMID:25416956; 2 more
- FSCN2: enables, IPI with PRKCA PMID:32814053; IPI with YWHAG PMID:32814053; IPI with SETDB1 PMID:32814053; IPI with LMO3 PMID:32814053; 1 more
- UBL5: enables, IPI with SART1 PMID:15620657; IPI with SART1 PMID:22365833; IPI with WDR83 PMID:22365833; IPI with SART1 PMID:25092792; 38 more
- C10orf120: enables, IPI with UniProtKB:Q6FHY5 PMID:32296183
- SPATA46: enables, IPI with RBPMS PMID:25416956; IPI with HLCS PMID:28514442; IPI with CYSRT1 PMID:32296183; IPI with TLX3 PMID:32296183; 10 more
- GAB1: enables, IPI with PIK3R1 PMID:10978177; IPI with PTPN11 PMID:11323411; IPI with PTPN11 PMID:11453982; IPI with PTPRJ PMID:12475979; 66 more
- HIF1AN (hypoxia inducible factor 1 subunit alpha inhibitor): enables, IPI with HDAC3 PMID:11641274; IPI with VHL PMID:11641274; IPI with HDAC1 PMID:11641274; IPI with HIF1A PMID:11641274; 61 more
- NEK6: enables, IPI with PIN1 (occurs in nucleus) PMID:16476580; IPI with ARHGAP33 PMID:20873783; IPI with PTN PMID:20873783; IPI with PRDX3 PMID:20873783; 120 more
- TAF5L: enables, IPI with FOXO3 PMID:25609649; IPI with TUBB8 PMID:28514442; IPI with TUBB8 PMID:33961781
- FKBP14: enables, IPI with SERPINA4 PMID:28514442; IPI with FUT9 PMID:28514442; IPI with TMEM237 PMID:32296183; IPI with SERPINA4 PMID:33961781; 2 more
- GNPTG: enables, IPI with GNPTAB PMID:26385638; IPI with GNPTAB PMID:28514442
- MYLK: enables, IPI with NCK1 PMID:17474147; IPI with GOPC PMID:25416956; IPI with APPBP2 PMID:32296183; IPI with GOPC PMID:32296183; 1 more
- SETX: enables, IPI with SF3B1 PMID:19515850; IPI with PABPC1 PMID:19515850; IPI with NUCLEOLIN PMID:19515850; IPI with UniProtKB:Q16637 PMID:19515850; 10 more
- ZNF80: enables, IPI with GOLGA6L9 PMID:32296183; IPI with KRTAP12-3 PMID:32296183; IPI with KRTAP10-9 PMID:32296183; IPI with CALCOCO2 PMID:32296183; 5 more
- PEX7: enables, IPI with PEX5 PMID:11546814; IPI with PEX5 PMID:25538232; IPI with CFAP298 PMID:28514442; IPI with VWA8 PMID:30204880; 7 more
- LCORL (ligand dependent nuclear receptor corepressor like): enables, IPI with CTBP1 PMID:21900206; IPI with CTBP1 PMID:24981860; IPI with MAGEA6 PMID:25416956; IPI with CTBP1 PMID:28514442; 5 more
- TMEM178A: enables, IPI with DLG1 PMID:30126976; IPI with DLG4 PMID:36115835; IPI with DLG1 PMID:36115835; IPI with IL16 PMID:36115835; 8 more
- WDR88: enables, IPI with FOS PMID:32814053; IPI with TYR PMID:32814053; IPI with UQCRC1 PMID:32814053; IPI with GATM PMID:32814053; 1 more
- CADM3: enables, IPI with SEC11C PMID:32296183
- NLE1: enables, IPI with GNL3 PMID:33961781
- CCR6: enables, IPI with UniProtKB:O15263 PMID:20068036; IPI with DEFB1 PMID:25122636; IPI with RAMP2 (occurs in plasma membrane) PMID:39083597; IPI with RAMP3 (occurs in plasma membrane) PMID:39083597
- EPHX4: enables, IPI with TMEM14B PMID:32296183
- ERCC2: enables, IPI with MNAT1 PMID:10801852; IPI with MNAT1 PMID:11445587; IPI with GTF2H2 PMID:11445587; IPI with ERCC3 PMID:16669699; 22 more
- MAGEA12: enables, IPI with NPPA PMID:25416956; IPI with HK2 PMID:25416956; IPI with NANOS2 PMID:25416956; IPI with ZNF33B PMID:25416956; 24 more
- XPO6: enables, IPI with ACTB PMID:14592989; IPI with NUP62 PMID:16189514; IPI with NUP62 PMID:21516116; IPI with NUP62 PMID:25416956; 1 more
- RPL36AL (ribosomal protein L36a like): enables, IPI with KRTAP10-7 PMID:25416956
- CCL25: enables, IPI with PF4 PMID:28381538; IPI with PF4V1 PMID:28381538; IPI with CCL5 PMID:28381538; IPI with CXCL12 PMID:28381538; 1 more
- ZBED1: enables, IPI with PSAP PMID:16713569; IPI with KPNB1 PMID:17209048; IPI with KDM1A PMID:21516116; IPI with AIRIM PMID:21516116; 54 more
- IP6K3: enables, IPI with NOTO PMID:32296183; IPI with TRIM27 PMID:32296183; IPI with POLR2E PMID:32296183; IPI with KRTAP10-8 PMID:32296183; 10 more
- ZC3HAV1: enables, IPI with RIGI PMID:21102435; IPI with UniProtKB:Q5BJS0 PMID:21204022; IPI with PARN PMID:21876179; IPI with EXOSC7 PMID:21876179; 6 more
- PDGFRB: enables, IPI with UniProtKB:P23727 PMID:10336465; IPI with PIK3R1 PMID:10752619; IPI with PDGFB PMID:10806482; IPI with PTPRJ PMID:10821867; 107 more
- SLC31A2: enables, IPI with GLP1R PMID:23864651; IPI with BNIP3 PMID:32296183
- TIA1: enables, IPI with SNRNP70 (occurs in nucleus) PMID:12486009; IPI with SNRPA (occurs in nucleus) PMID:12486009; IPI with SNRPC PMID:12486009; IPI with SNRPC (occurs in nucleus) PMID:12486009; 3 more
- CDAN1: enables, IPI with ASF1B PMID:22407294; IPI with ASF1A PMID:22407294
- TRIM50: enables, IPI with FAM221B PMID:32296183; IPI with PLA2G6 PMID:32296183; IPI with USP2 PMID:32296183; IPI with PIAS2 PMID:32296183; 52 more
- CFAP74: enables, IPI with C20orf96 PMID:28514442; IPI with C20orf96 PMID:33961781
- MAD2L1BP: enables, IPI with TRIP13 PMID:16169070; IPI with TRIP13 PMID:16189514; IPI with MAD2L1 PMID:18022368; IPI with TRIP13 PMID:19060904; 24 more
- SEC16A: enables, IPI with SEC13 PMID:17428803; IPI with UniProtKB:Q01405 PMID:17428803; IPI with SEC13 PMID:19638414; IPI with SEC16B PMID:22355596; 9 more
- PRPF19: enables, IPI with APEX1 PMID:19188445; IPI with CDC5L PMID:19633697; IPI with KHDC4 PMID:19641227; IPI with PLRG1 PMID:20176811; 28 more
- BABAM1: enables, IPI with BABAM2 PMID:16189514; IPI with BABAM2 PMID:19261748; IPI with ABRAXAS1 PMID:19261749; IPI with BABAM2 PMID:19615732; 13 more
- SHC3 (SHC adaptor protein 3): enables, IPI with APP PMID:11877420; IPI with ERBB2 PMID:16273093; IPI with ERBB3 PMID:16273093; IPI with KIT PMID:24728074; 42 more
- MTMR6: enables, IPI with MTMR9 PMID:16787938; IPI with MTMR9 PMID:21516116; IPI with TRIM27 PMID:25416956; IPI with NMI PMID:25416956; 7 more
- UGT1A8: enables, IPI with UGT1A9 PMID:20610558; IPI with UGT1A7 PMID:20610558
- CACNG8: enables, IPI with GRID2IP PMID:36115835; IPI with MPDZ PMID:36115835; IPI with DLG4 PMID:36115835; IPI with APBA1 PMID:36115835; 15 more
- PLCXD3: enables, IPI with P4HB PMID:32296183; IPI with MAGEA11 PMID:32296183
- RSAD2: enables, IPI with UniProtKB:P16778 PMID:21527675; IPI with HADHB PMID:21527675; IPI with VAPA PMID:21957124; IPI with VAPA (occurs in lipid droplet; occurs in viral replication complex) PMID:21957124; 5 more
- RNF166: enables, IPI with UBE2D4 PMID:19549727; IPI with UBE2K PMID:32296183; IPI with XAF1 PMID:32296183; IPI with UBE2D4 PMID:32296183; 3 more
- ZFAND5 (zinc finger AN1-type containing 5): enables, IPI with UBC PMID:16424905; IPI with CETN1 PMID:28514442; IPI with CETN1 PMID:33961781
- STPG4: enables, IPI with FNDC3B PMID:32296183
- CELSR3: enables, IPI with NCK1 PMID:17474147
- VEGFD: enables, IPI with VAMP3 PMID:27107012
- TMEM128: enables, IPI with BCL2L13 PMID:25416956; IPI with GRB2 PMID:25814554; IPI with LEUTX PMID:32296183; IPI with CLDN5 PMID:32296183; 54 more
- TCP1: enables, IPI with PACRG PMID:14532270; IPI with CCT8 (occurs in nucleus) PMID:16085932; IPI with CCT4 (occurs in nucleus) PMID:16085932; IPI with CCT2 (occurs in nucleus) PMID:16085932; 19 more
- SPACA6: enables, IPI with BANP PMID:25416956
- OXGR1: enables, IPI with RAMP1 (occurs in plasma membrane) PMID:39083597; IPI with RAMP2 (occurs in plasma membrane) PMID:39083597; IPI with RAMP3 (occurs in plasma membrane) PMID:39083597
- SYT15: enables, IPI with ATP6V0E1 PMID:32296183; IPI with FAM209A PMID:32296183; IPI with GPR152 PMID:32296183; IPI with GPX8 PMID:32296183; 2 more
- ROCK1: enables, IPI with LIMK1 PMID:10652353; IPI with RHOA PMID:14660612; IPI with TSG101 PMID:17853893; IPI with CHORDC1 PMID:20230755; 13 more
- CPE (carboxypeptidase E): enables, IPI with PSEN1 PMID:32814053
- GPR162: enables, IPI with UBQLN2 PMID:32296183; IPI with UBQLN1 PMID:32296183
- ADRB1: enables, IPI with RAPGEF2 PMID:12391161; IPI with UniProtKB:P31016 PMID:16316992; IPI with MAGI3 PMID:16316992; IPI with MAGI2 PMID:16316992; 29 more
- FBXO39: enables, IPI with UniProtKB:Q6FHY5 PMID:32296183
- MYO1D: enables, IPI with BTD PMID:28514442; IPI with BTD PMID:33961781
- PIGC: enables, IPI with DPM2 PMID:10944123; IPI with PIGQ PMID:9463366
- ARHGEF10 (Rho guanine nucleotide exchange factor 10): enables, IPI with KIF3B (occurs in centrosome) PMID:19635168
- CCDC61: enables, IPI with CEP170 PMID:30354798; IPI with CEP170 PMID:31789463; IPI with CEP170 (occurs in centrosome) PMID:31789463
- USF1: enables, IPI with KAT2B PMID:19303849; IPI with FOSL1 PMID:25416956; IPI with TRAF2 PMID:25416956; IPI with FOS PMID:25416956; 9 more
- GPCPD1: enables, IPI with SLC35D3 PMID:28514442; IPI with SLC35D3 PMID:33961781; IPI with SLC35D3 PMID:40355756
- EPN1 (epsin 1): enables, IPI with UBQLN2 PMID:18199683; IPI with EPS15 PMID:18200045; IPI with PHGDH PMID:25036637; IPI with DAZAP2 PMID:25416956; 7 more
- CDK9 (cyclin dependent kinase 9): enables, IPI with HEXIM1 PMID:12832472; IPI with HEXIM1 PMID:14580347; IPI with NUFIP1 PMID:15107825; IPI with STAT3 PMID:15286705; 99 more
- SLC1A2: enables, IPI with MAPT PMID:19527721; IPI with HTT PMID:32814053
- CLTC (clathrin heavy chain): enables, IPI with CLINT1 PMID:12429846; IPI with C10orf88 PMID:16169070; IPI with OCRL PMID:16902405; IPI with MYB PMID:18548008; 23 more
- SACK1G: enables, IPI with CSNK1A1 (occurs in cytoplasm) PMID:23455922; IPI with SMAD1 PMID:24554596; IPI with CSNK1A1 (occurs in cytoplasm) PMID:29789297; IPI with CSNK1A1 (occurs in cytoplasm) PMID:32707033; 3 more
- RIMBP2: enables, IPI with NAA10 PMID:32296183
- CHCHD4: enables, IPI with COX17 PMID:19182799; IPI with GFER, COX19 PMID:23676665; IPI with AIFM1 PMID:26004228; IPI with MICU1 PMID:26387864; 2 more
- ATP2A1: enables, IPI with VMP1 PMID:28890335; IPI with IRS1 PMID:9295312; IPI with UniProtKB:P35570 PMID:9295312
- IGBP1 (immunoglobulin binding protein 1): enables, IPI with PPP6C PMID:16085932; IPI with PPP4C PMID:16085932; IPI with PPP2CA PMID:16085932; IPI with PPP4C PMID:16769727; 44 more
- TMEM100: enables, IPI with MEOX2 PMID:25416956; IPI with CCDC57 PMID:25416956; IPI with TMEM79 PMID:25416956; IPI with SLC30A4 PMID:32296183; 29 more
- NUDC: enables, IPI with DCDC1 PMID:22159412; IPI with EML1 PMID:25036637; IPI with DNAJA2 PMID:25036637; IPI with POC1A PMID:25036637; 21 more
- CLEC4G (C-type lectin domain family 4 member G): enables, IPI with IFI35 (occurs in cytoplasm) PMID:18624398; IPI with EIF3I (occurs in cytoplasm) PMID:18624398; IPI with EBAG9 PMID:32296183; IPI with PTPN5 PMID:32296183; 6 more
- MYH11: enables, IPI with MYL12B (occurs in nucleus) PMID:19328794; IPI with MYL12B (occurs in nucleus) PMID:40205054
- OCLN: enables, IPI with CSNK1E PMID:16616143; IPI with PRKCH PMID:19114660; IPI with TJP1 PMID:19332538; IPI with CLDN11, CLDN9, CLDN1, CLDN6 PMID:20375010; 13 more
- CELF3: enables, IPI with HID1 PMID:32296183
- RUSC2: enables, IPI with GOLGA2 PMID:15796781; IPI with RAB35 PMID:30905672
- SLC22A14: enables, IPI with MS4A3 PMID:32296183
- IFI6 (interferon alpha inducible protein 6): enables, IPI with CIB1 PMID:15685448
- SAFB: enables, IPI with SAFB2 PMID:12660241; IPI with UniProtKB:Q9JKL7 PMID:14559993; IPI with UniProtKB:Q91V33 PMID:15345239; IPI with UniProtKB:P84586 PMID:19282290; 8 more
- GLYCTK (glycerate kinase): enables, IPI with TRIP13 PMID:16189514; IPI with TRIP13 PMID:19060904; IPI with TRIM27 PMID:25416956; IPI with KRT15 PMID:25416956; 57 more
- TIAL1: enables, IPI with DZIP3 PMID:28514442; IPI with FAM168B PMID:32296183; IPI with VPS37C PMID:32296183; IPI with SNRPA PMID:32296183; 22 more
- PARK7: enables, IPI with UniProtKB:O54714 PMID:11477070; IPI with PIAS2 PMID:11477070; IPI with NONO (occurs in neuroblast (sensu Vertebrata)) PMID:15790595; IPI with SUMO1 PMID:15983381; 40 more
- RIN3: enables, IPI with NCK1 PMID:17474147; IPI with PLCG1 PMID:17474147; IPI with CRK PMID:17474147; IPI with BIN2 (occurs in mast cell) PMID:23185384; 4 more
- NETO2: enables, IPI with GSN PMID:32814053; IPI with FGFR3 PMID:32814053; IPI with ELAVL4 PMID:32814053; IPI with SPRED1 PMID:32814053; 1 more
- USP11: enables, IPI with BRCA2 PMID:15314155; IPI with UniProtKB:P03129 PMID:18408009; IPI with UniProtKB:P35226 PMID:20601937; IPI with PCGF2 PMID:20601937; 11 more
- MPP7: enables, IPI with LIN7A PMID:17237226; IPI with LIN7B PMID:17237226; IPI with LIN7C PMID:17237226; IPI with RNF146 PMID:21799911; 32 more
- ATOX1: enables, IPI with ATP7B PMID:12968035; IPI with ATP7A PMID:21667063; IPI with SLC31A1 PMID:24837030; IPI with CFAP410 PMID:25416956; 6 more
- FBXO32: enables, IPI with EIF3F PMID:18354498
- ZFYVE1: enables, IPI with PPP1CA PMID:19389623; IPI with ZW10 PMID:30970241; IPI with BSCL2 PMID:30970241; IPI with RAB18 PMID:30970241; 3 more
- BCAS3 (BCAS3 microtubule associated cell migration factor): enables, IPI with PELP1 PMID:17505058; IPI with VIM PMID:22300583; IPI with CTBP2 PMID:25416956; IPI with CTBP1 PMID:25416956; 7 more
- NDUFB9: enables, IPI with MAGEA11 PMID:16189514; IPI with HTT PMID:17500595; IPI with MAGEA11 PMID:25416956; IPI with SPG7 PMID:28514442; 3 more
- RUNX2 (RUNX family transcription factor 2): enables, IPI with KAT6B PMID:11965546; IPI with KAT6A PMID:11965546; IPI with KAT8 PMID:11965546; IPI with XRCC6 PMID:12145306; 11 more
- SPIN2B: enables, IPI with SPINDOC PMID:29061846; IPI with LAMP2 PMID:32814053; IPI with SH3GLB1 PMID:32814053
- NEBL: enables, IPI with MYPN PMID:11309420; IPI with FABP3 PMID:17987659; IPI with LIN7C PMID:17987659; IPI with XIRP2 PMID:23985323; 43 more
- ATP6V0A4 (ATPase H+ transporting V0 subunit a4): enables, IPI with UniProtKB:P00511 PMID:12649290; IPI with PFKM PMID:12649290; IPI with UniProtKB:P00511 PMID:18632794; IPI with UniProtKB:P47859 PMID:18632794; 1 more
- DAGLB: enables, IPI with NOTCH2NLC PMID:32296183; IPI with CLP1 PMID:32296183
- ZNF335: enables, IPI with CNOT9 PMID:18180299; IPI with CNOT6 PMID:18180299; IPI with CCAR2 (occurs in nucleus) PMID:19131338
- FOXK2: enables, IPI with IRF2 PMID:21903422; IPI with BAP1 PMID:25451922; IPI with IRF2 PMID:25609649; IPI with MAX (occurs in chromatin) PMID:25609649; 2 more
- FAM184A: enables, IPI with PYCARD PMID:24407287; IPI with PPP1R13B PMID:32296183; IPI with HRAS PMID:32814053; IPI with GSN PMID:32814053; 2 more
- LPL: enables, IPI with ANGPTL4 PMID:19542565; IPI with ANGPTL3 PMID:19542565; IPI with GPIHBP1 PMID:20124439; IPI with GPIHBP1 (occurs in cell surface) PMID:20124439; 15 more
- ODAM (odontogenic, ameloblast associated): enables, IPI with ARHGEF5 (occurs in ameloblast; occurs in cell periphery) PMID:25911094; IPI with FHL2 PMID:28514442; IPI with SDCBP PMID:32296183; IPI with HGS PMID:32296183; 8 more
- EFCAB3: enables, IPI with WWP2 PMID:32296183; IPI with KRT34 PMID:32296183; IPI with HPRT1 PMID:32296183; IPI with TTC23 PMID:32296183; 5 more
- TGFBI: enables, IPI with ITGB2 (occurs in cell surface) PMID:18083624; IPI with UniProtKB:A0A0G2K692 (occurs in trans-Golgi network) PMID:19478074; IPI with POSTN (occurs in keratocyte) PMID:19478074; IPI with POSTN (occurs in trans-Golgi network) PMID:19478074; 4 more
- CHORDC1: enables, IPI with HSP90AA1 PMID:19875381; IPI with ROCK2 PMID:20230755; IPI with ROCK1 PMID:20230755; IPI with HSP90AA1 PMID:23414517; 4 more
- MAP4K4: enables, IPI with GBP3 PMID:12387898; IPI with RAP2A PMID:14966141; IPI with MINK1 PMID:25852190; IPI with DISC1 PMID:29961565; 2 more
- RBFOX1: enables, IPI with ATXN2 PMID:10814712; IPI with RBFOX2 PMID:16713569; IPI with ATXN1 PMID:16713569; IPI with ATN1 PMID:16713569; 36 more
- RNF128: enables, IPI with CEP76 PMID:25416956; IPI with APPBP2 PMID:25416956; IPI with SNX17 PMID:32296183; IPI with CEP76 PMID:32296183; 1 more
- EMD: enables, IPI with LMNA PMID:11313760; IPI with LMNA (occurs in nucleus) PMID:11587540; IPI with BANF1 PMID:12163176; IPI with SYNE1 PMID:12163176; 120 more
- ZNF574: enables, IPI with DCDC2B PMID:32296183; IPI with GOLGA6L9 PMID:32296183; IPI with POU6F2 PMID:32296183; IPI with TRAF2 PMID:32296183; 6 more
- HTATIP2: enables, IPI with IPO5 PMID:15282309; IPI with IPO7 PMID:15282309; IPI with KPNB1 PMID:15282309; IPI with IPO9 PMID:15282309; 21 more
- SOX17: enables, IPI with CTNNB1 PMID:17875931
- AMPH: enables, IPI with UniProtKB:P08081 PMID:17762867; IPI with UniProtKB:P58197 PMID:17762867; IPI with UniProtKB:P69682 PMID:17762867; IPI with UniProtKB:Q9CR95 PMID:17762867; 15 more
- PPARGC1A: enables, IPI with ESRRA PMID:12522104; IPI with PPARG PMID:12522104; IPI with ESRRA PMID:15337744; IPI with LRPPRC (occurs in nucleus) PMID:17050673; 11 more
- ACTRT2 (actin related protein T2): enables, IPI with PDCL3 PMID:33961781
- NHLH2: enables, IPI with SIRT1 PMID:22169038; IPI with MYF5 PMID:32296183; IPI with TCF4 PMID:32296183; IPI with TCF12 PMID:32296183; 2 more
- FGF1: enables, IPI with FGFR2 PMID:10618369; IPI with FGFR1 PMID:10830168; IPI with FGFR2 PMID:11069186; IPI with FGFR1 PMID:14613973; 8 more
- GUK1: enables, IPI with TTC19 PMID:28514442; IPI with RD3 PMID:29515371; IPI with TTC19 PMID:33961781
- POU5F1: enables, IPI with UniProtKB:P03259 PMID:11099378; IPI with UniProtKB:P63158 PMID:11099378; IPI with UniProtKB:Q8JSK4 PMID:11099378; IPI with FOXD3 PMID:11891324; 8 more
- NOP2: enables, IPI with NPM1 PMID:12080348; IPI with KPNA6 PMID:25416956; IPI with MT1F PMID:25416956; IPI with VPS52 PMID:25416956; 7 more
- DUSP12: enables, IPI with RABAC1 PMID:16189514; IPI with CALCOCO2 PMID:21516116; IPI with PPP2R3B PMID:21516116; IPI with USO1 PMID:25416956; 12 more
- HOGA1: enables, IPI with STARD7 PMID:27499296; IPI with USP47 PMID:28514442; IPI with CIMAP1A PMID:32296183; IPI with USP47 PMID:33961781
- PLPP6: enables, IPI with CLN5 PMID:32296183; IPI with AQP8 PMID:32296183; IPI with GJB5 PMID:32296183; IPI with CLDN9 PMID:32296183; 50 more
- MCF2L: enables, IPI with WFS1 PMID:32814053
- C1R (complement C1r): enables, IPI with C1S PMID:12788922; IPI with C1S PMID:17996945; IPI with C1S PMID:2387866; IPI with C1S PMID:28514442; 3 more
- COX11: enables, IPI with CNNM4 PMID:15840172; IPI with COA4 PMID:33961781; IPI with RANBP2 PMID:34400285
- S100A9: enables, IPI with ARRB2 PMID:17620599; IPI with ARRB1 PMID:17620599; IPI with S100A8 PMID:20936779; IPI with CYBB, S100A8 PMID:22808130; 10 more
- ZNF511: enables, IPI with ISL1 PMID:25416956; IPI with ISL1 PMID:31515488; IPI with UniProtKB:A0A087WZT3 PMID:32296183; IPI with HSF2BP PMID:32296183; 14 more
- HEYL: enables, IPI with GATA4 PMID:15485867; IPI with RBPMS PMID:16189514; IPI with NCOA1 PMID:21454491; IPI with HEY2 PMID:21454491; 9 more
- PAK2: enables, IPI with UniProtKB:P03406 PMID:10607567; IPI with SORBS3 PMID:16374509; IPI with SORBS2 PMID:16374509; IPI with HCK PMID:16374509; 42 more
- TEP1: enables, IPI with UBAP2 PMID:32296183; IPI with RHOXF2 PMID:32296183
- CSGALNACT2: enables, IPI with SYNE4 PMID:25416956; IPI with CYB5R3 PMID:32296183; IPI with FCGR2A PMID:32296183; IPI with MUC1 PMID:32296183; 16 more
- MYL7: enables, IPI with TOX4 PMID:25416956; IPI with PPM1B PMID:32296183; IPI with SUOX PMID:32296183; IPI with MCCD1 PMID:32296183; 3 more
- GIMAP1: enables, IPI with PTGES PMID:32296183; IPI with MGST3 PMID:32296183; IPI with CD79A PMID:32296183; IPI with FCGR2A PMID:32296183; 40 more
- TLR5: enables, IPI with APP PMID:30158114
- PGK2: enables, IPI with PGK1 PMID:28514442; IPI with ZCCHC12 PMID:28514442; IPI with LRRC40 PMID:28514442; IPI with IP6K2 PMID:28514442; 5 more
- LY6G6D: enables, IPI with NCALD PMID:32296183; IPI with NCS1 PMID:32296183; IPI with UniProtKB:Q6FHY5 PMID:32296183; IPI with UBQLN2 PMID:32296183; 1 more
- SLAIN2: enables, IPI with CLIP1 PMID:21646404; IPI with MAPRE1 PMID:21646404; IPI with CLASP1 PMID:21646404; IPI with CKAP5 PMID:26496610; 1 more
- RNF2: enables, IPI with CBX7 PMID:10369680; IPI with UniProtKB:P35226 PMID:15386022; IPI with RING1 PMID:15386022; IPI with KAT8 PMID:15960975; 124 more
- DSCC1: enables, IPI with SMC3 PMID:16682347; IPI with DDX11 PMID:18499658; IPI with SLC35G2 PMID:28514442; IPI with FGFR3 PMID:32814053; 2 more
- NRG1: enables, IPI with ERBB3 PMID:28988771; IPI with ERBB4 PMID:28988771; IPI with ASGR2 PMID:32296183; IPI with CD72 PMID:32296183; 7 more
- PHLDB1: enables, IPI with FXR1 PMID:21653829; IPI with FXR2 PMID:21653829; IPI with FXR2 PMID:39251607; IPI with FXR2 PMID:40205054
- FEN1 (flap structure-specific endonuclease 1): enables, IPI with EP300 PMID:11430825; IPI with WRN (occurs in replication fork; occurs in nucleus) PMID:11598021; IPI with PCNA (occurs in replication fork; occurs in nucleus) PMID:14657243; IPI with WRN (occurs in replication fork; occurs in nucleus) PMID:14657243; 18 more
- GMPPA: enables, IPI with GMPPB PMID:16189514; IPI with CRP PMID:25416956; IPI with BTC PMID:25416956; IPI with GMPPB PMID:25416956; 15 more
- GRPR (gastrin releasing peptide receptor): enables, IPI with RAMP3 (occurs in plasma membrane) PMID:39083597
- BRD4: enables, IPI with UniProtKB:P03120 PMID:17023018; IPI with UniProtKB:P04015 PMID:17023018; IPI with UniProtKB:P06790 PMID:17023018; IPI with UniProtKB:P17383 PMID:17023018; 37 more
- SNRPD1: enables, IPI with UniProtKB:Q16637 PMID:10500148; IPI with UniProtKB:Q16637 PMID:11135666; IPI with GEMIN5 PMID:11714716; IPI with UniProtKB:P27958-PRO_0000037573 PMID:14524621; 18 more
- LMX1A: enables, IPI with GRB2 PMID:25814554; IPI with ATN1 PMID:32814053; IPI with KLK6 PMID:32814053
- IL13RA2: enables, IPI with IL13 PMID:20223216; IPI with IL13 PMID:23972995; IPI with CHI3L1 (occurs in cell surface) PMID:23972995; IPI with IL13 PMID:27629921; 6 more
- ARHGAP26: enables, IPI with PKN3 PMID:11432776; IPI with CDC42EP2 PMID:25416956; IPI with CDC42EP2 PMID:26871637; IPI with WDR44 PMID:32344433; 2 more
- SYNC: enables, IPI with KIF1B PMID:32814053; IPI with WFS1 PMID:32814053; IPI with NEFL PMID:32814053; IPI with VIM PMID:32814053; 10 more
- ULK4 (unc-51 like kinase 4): enables, IPI with ANKRD40 PMID:28514442; IPI with STK36 PMID:32707033; IPI with ANKRD40 PMID:33961781; IPI with STK36 PMID:37584603
- MTMR3 (myotubularin related protein 3): enables, IPI with MTOR PMID:26787466; IPI with RPTOR PMID:26787466; IPI with LONRF1 PMID:32296183; IPI with EXOSC5 PMID:32296183
- VEZF1: enables, IPI with FAM168B PMID:32296183; IPI with FSD2 PMID:32296183; IPI with GOLGA6L9 PMID:32296183; IPI with EIF3F PMID:32296183; 56 more
- MYH7: enables, IPI with MYBPC3 PMID:17192269; IPI with LRRC39 PMID:20847312; IPI with KXD1 PMID:25416956; IPI with CLVS2 PMID:32296183
- SDC4: enables, IPI with PRKCA PMID:12571249; IPI with SDC3 PMID:18093920; IPI with SDC2 PMID:18093920; IPI with GPNMB PMID:19350579; 32 more
- KLK5: enables, IPI with SPINK9 PMID:19194479; IPI with FLG PMID:23629652; IPI with MANBAL PMID:32296183
- RIBC1: enables, IPI with TRIM27 PMID:25416956; IPI with KRT15 PMID:25416956; IPI with GOLGA2 PMID:25416956; IPI with KRT31 PMID:25416956; 25 more
- VIM: enables, IPI with PKP1 PMID:10852826; IPI with MICAL1 PMID:11827972; IPI with YWHAZ PMID:15161933; IPI with KAT7 PMID:15383276; 151 more
- POLK: enables, IPI with REV1 PMID:23143872
- LARGE1: enables, IPI with B4GAT1 PMID:19587235
- TMBIM1 (transmembrane BAX inhibitor motif containing 1): enables, IPI with CD33 PMID:32296183; IPI with BIK PMID:32296183; IPI with SLC10A1 PMID:32296183; IPI with GGT6 PMID:32296183; 4 more
- KTN1: enables, IPI with SGTA PMID:25416956; IPI with MEOX2 PMID:25416956; IPI with BNIP3 PMID:25416956; IPI with SYNE4 PMID:25416956; 16 more
- PDCD1LG2: enables, IPI with PDCD1 PMID:20587542; IPI with CD274 PMID:20587542; IPI with PDCD1 PMID:23417675; IPI with CD274 PMID:28813410; 22 more
- VAX1: enables, IPI with PSMB1 PMID:32296183; IPI with MLLT3 PMID:32296183; IPI with ESRRG PMID:32296183; IPI with SPANXN2 PMID:32296183; 10 more
- MORN4 (MORN repeat containing 4): enables, IPI with UniProtKB:A0A384ME25 PMID:25416956; IPI with UniProtKB:B7ZLH0 PMID:25416956; IPI with HMMR PMID:25416956; IPI with TCF4 PMID:25416956; 38 more
- EBP: enables, IPI with CREB3 PMID:25910212; IPI with TSNARE1 PMID:32296183; IPI with TMEM120B PMID:32296183; IPI with TMEM218 PMID:32296183; 167 more
- NR2F6: enables, IPI with NAP1L1 PMID:20195357; IPI with CBX1 PMID:20195357; IPI with NR2F2 PMID:28514442; IPI with NR2F2 PMID:33961781
- TRIM16L: enables, IPI with TRIM16 PMID:28514442; IPI with SFXN3 PMID:28514442; IPI with TRIM16 PMID:33961781; IPI with SFXN3 PMID:33961781; 1 more
- VPS35L (VPS35 endosomal protein sorting factor like): enables, IPI with WASHC1 PMID:25355947; IPI with CCDC22 PMID:25355947; IPI with WASHC2C PMID:25355947; IPI with VPS26C, VPS29 PMID:28892079; 10 more
- XAF1: enables, IPI with TRIM21 PMID:32296183; IPI with AKT1 PMID:32296183; IPI with RFC5 PMID:32296183; IPI with SEPHS1 PMID:32296183; 13 more
- GLRX3: enables, IPI with PRKCQ PMID:10636891; IPI with UniProtKB:P27958-PRO_0000037566 PMID:15846844; IPI with PLSCR1 PMID:16189514; IPI with CIAPIN1 PMID:16189514; 115 more
